# abnormal circulating interferon-beta level

Organism: Mus musculus (genes given as human orthologs)
Source: Harmonizome dataset MPO Gene-Phenotype Associations
Set type: phenotype
Association: gene-phenotype associations from phenotyping studies of knockout mice
Measurement: association by various assays depending on phenotype

anomaly in the amount in the blood of one of the type I interferons produced by fibroblasts in response to stimulation by live or inactivated virus or by double-stranded RNA with antiviral, antiproliferative, and immunomodulating activity (Mammalian Phenotype Ontology, MP_0008550)

Genes (10):
ADAR, CGAS, DHX58, GPR183, IFNB1, MAVS, MMP9, PELI1, STING1, USP21

Link: http://www.informatics.jax.org/searches/Phat.cgi?id=MP:0008550
